Organism: Homo sapiens
Source: Human Phenotype Ontology gene annotations

Genes with this phenotype in their diseases (12):
- ATRX (ATRX chromatin remodeler): intellectual disability-hypotonic facies syndrome, X-linked, 1 (OMIM:309580)
- CDKL5 (cyclin dependent kinase like 5): CDKL5-deficiency disorder (ORPHA:505652, occasional)
- GLI3 (GLI family zinc finger 3): Pallister-Hall syndrome (ORPHA:672, occasional)
- GRIK2 (glutamate ionotropic receptor kainate type subunit 2): neurodevelopmental disorder with impaired language and ataxia and with or without seizures (OMIM:619580, 1/1)
- HSD17B10 (hydroxysteroid 17-beta dehydrogenase 10): HSD10 disease, infantile type (ORPHA:391428, occasional)
- KICS2 (KICSTOR subunit 2): autosomal recessive intellectual developmental disorder 83 (OMIM:621100, 1/5)
- MBD5 (methyl-CpG binding domain protein 5): 2q23.1 microdeletion syndrome (ORPHA:228402, frequent)
- NTNG2 (netrin G2): neurodevelopmental disorder with behavioral abnormalities, absent speech, and hypotonia (OMIM:618718, 13/15)
- TELO2 (telomere maintenance 2): TELO2-related intellectual disability-neurodevelopmental disorder (OMIM:616954, 3/6)
- TTI1 (TELO2 interacting protein 1): neurodevelopmental disorder with microcephaly and movement abnormalities (OMIM:620445, 1/11)
- UBE3A (ubiquitin protein ligase E3A): Angelman syndrome (OMIM:105830)
- WDR4 (WDR4 tRNA N7-guanosine methyltransferase non-catalytic subunit): Galloway-Mowat syndrome 6 (OMIM:618347, 2/2)

Phenotype: Paroxysmal bursts of laughter
Identifier: HP:0000749
Synonyms: Paroxysmal laughter
Parent terms: is a Inappropriate laughter
